GO term: heterochromatin boundary formation
Species: Candida parapsilosis CDC317
Database: Gene Ontology annotations
Description: A process that forms a boundary that limits the spreading of heterochromatin along a chromosome.
Identifier: GO:0033696
Synonyms: regulation of extent of heterochromatin formation
Parent terms: is a heterochromatin organization; part of heterochromatin formation
Aspect: biological process
Evidence codes: IEA electronic annotation

Genes annotated directly: acts upstream of or within, IEA (5):
- SNF2 (SWI/SNF catalytic subunit)
- CPAR2_207660 (uncharacterized protein)
- CPAR2_406860 (uncharacterized protein)
- HHT21 (Hht21p)
- HHT2 (histone)
